Atg8-family ligase activity
Canis lupus familiaris, Gene Ontology annotations

Catalysis of the covalent attachment of the ubiquitin-like protein Atg8 family modifier to phosphatidylethanolamine or phosphatidylserine on a membrane.

Identifier: GO:0019776
Synonyms: APG8 ligase activity; Atg8-like ligase activity
Parent terms: is a ubiquitin-like protein ligase activity
Aspect: molecular function
Evidence codes: IBA biological aspect of ancestor; IEA electronic annotation

Genes annotated directly (3):
- ATG5 (autophagy related 5): contributes to, IBA | enables, IEA
- ATG12 (autophagy related 12): contributes to, IBA | enables, IEA
- ATG3 (autophagy related 3): enables, IEA
